MP_FAILURE_OF_EYELID_FUSION
Mus musculus, MSigDB 2026.2.Mm, Mammalian Phenotype Ontology

the upper and lower thin folds of skin and muscle that cover the exposed portion of the eye do not fuse together during development; normally fused by E17 in the mouse

Exact source: MP:0009264

Members (20):
- Egfr (epidermal growth factor receptor)
- Limk2 (LIM domain kinase 2)
- Ppp1r13l (protein phosphatase 1, regulatory subunit 13 like)
- Vangl2 (VANGL planar cell polarity 2)
- Adam17 (a disintegrin and metallopeptidase domain 17)
- Apaf1 (apoptotic peptidase activating factor 1)
- Jun (Jun proto-oncogene, AP-1 transcription factor subunit)
- Alx3 (aristaless-like homeobox 3)
- Sec24b (SEC24 homolog B, COPII coat complex component)
- Nectin1 (nectin cell adhesion molecule 1)
- Luzp1 (leucine zipper protein 1)
- Porcn (porcupine O-acyltransferase)
- Tcf7l1 (transcription factor 7 like 1 (T cell specific, HMG box))
- Tgfa (transforming growth factor alpha)
- Lrp6 (low density lipoprotein receptor-related protein 6)
- Nfib (nuclear factor I/B)
- Alx4 (aristaless-like homeobox 4)
- Myo10 (myosin X)
- Osr2 (odd-skipped related 2)
- Dsc1 (desmocollin 1)
